# Ras protein signal transduction

Organism: Mus musculus
Source: Gene Ontology annotations
Aspect: biological process
Evidence codes: IBA biological aspect of ancestor; IDA direct assay; IEA electronic annotation; IGI genetic interaction; IMP mutant phenotype; IPI physical interaction; ISO sequence orthology; ISS sequence or structural similarity; TAS traceable author statement

An intracellular signaling cassette in which a small monomeric GTPase of the Ras subfamily relays a signal.

Genes annotated directly (36):
- Arl6 (ADP-ribosylation factor-like 6): acts upstream of or within, ISS PMID:10508919
- Brap (BRCA1 associated protein): acts upstream of or within, ISO | involved in, IBA
- Cnksr1 (connector enhancer of kinase suppressor of Ras 1): acts upstream of or within, ISO
- Dhcr24 (24-dehydrocholesterol reductase): involved in, ISO; IEA
- Dok1 (docking protein 1): acts upstream of or within, IPI with UniProtKB:Q91YX7 PMID:9008161 | involved in, IBA; IEA
- Dok2 (docking protein 2): acts upstream of or within, IPI with UniProtKB:Q91YX7 PMID:9697832 | involved in, IBA; IEA
- Dok3 (docking protein 3): acts upstream of or within, IDA PMID:10567556 | involved in, IBA
- Grb2 (growth factor receptor bound protein 2): acts upstream of or within, TAS PMID:1322798 | involved in, IEA
- Hras (Hras proto-oncogene, GTPase): acts upstream of or within, TAS PMID:10871846 | involved in, IGI with Rit2 (occurs in neuron) PMID:11877426; IBA; IEA; ISO; 1 more
- Iqgap3 (IQ motif containing GTPase activating protein 3): acts upstream of or within, IMP (occurs in mammary gland epithelial cell) PMID:18604197
- Kras (Kras proto-oncogene, GTPase): acts upstream of or within, TAS PMID:10498879; IGI with Nf1 (occurs in astrocyte; occurs in neocortex) PMID:15665300; IMP PMID:22577135 | involved in, IBA; ISO
- Ksr1 (kinase suppressor of ras 1): involved in, IMP PMID:21102438; IBA
- Lat (linker for activation of T cells): involved in, ISS; IEA; ISO
- Mapkapk5 (MAP kinase-activated protein kinase 5): involved in, IMP PMID:17254968; IBA; IEA; ISO
- Mras (muscle and microspikes RAS): involved in, IBA; IEA; ISO
- Nf1 (neurofibromin 1): acts upstream of or within, IMP (occurs in hematopoietic stem cell; occurs in liver) PMID:10498620; IGI with Hras (occurs in neural crest derived neuron; occurs in dorsal root ganglion) PMID:10845775; IGI with Hras (occurs in neural crest derived neuron; occurs in trigeminal ganglion) PMID:10845775; IGI with Hras (occurs in neural crest derived neuron; occurs in vagus ganglion) PMID:10845775; 8 more
- Nras (Nras proto-oncogene, GTPase): acts upstream of or within, TAS PMID:10498879 | involved in, ISS; IBA; ISO
- Ntn1 (netrin 1): involved in, ISS; ISO
- Plaat1 (phospholipase A and acyltransferase 1): acts upstream of or within, TAS PMID:10542256
- Plce1 (phospholipase C, epsilon 1): involved in, IBA; ISO; IEA
- Plk2 (polo like kinase 2): involved in, ISS; ISO
- Rala (Ras like proto-oncogene A): involved in, IBA; IEA; ISO
- Rasgrp3 (RAS, guanyl releasing protein 3): acts upstream of or within, IDA PMID:15545601
- Rassf1 (Ras association (RalGDS/AF-6) domain family member 1): involved in, ISS; IBA; IEA; ISO
- Rfxank (regulatory factor X-associated ankyrin-containing protein): acts upstream of or within, IPI with Raf1 PMID:10329666
- Rit1 (Ras-like without CAAX 1): involved in, IBA; IEA; ISO
- Rit2 (Ras-like without CAAX 2): involved in, IDA (occurs in neuron) PMID:11877426; IGI with Hras (occurs in neuron) PMID:11877426; IBA
- Rras2 (RAS oncogene related 2): acts upstream of or within, IDA PMID:11788587 | involved in, IBA; IEA; ISO
- Rsu1 (Ras suppressor protein 1): acts upstream of or within, IMP PMID:1508180 | involved in, IBA
- Sdcbp (syndecan binding protein): acts upstream of or within, IPI with Ulk1 (occurs in granule cell) PMID:15014045
- Shtn1 (shootin 1): involved in, ISS; ISO
- Sirt6 (sirtuin 6): acts upstream of or within, ISO
- Sos1 (SOS Ras/Rac guanine nucleotide exchange factor 1): involved in, IBA; ISO; IEA; ISO (part of ERBB2-ERBB3 signaling pathway) PMID:11173924
- Syngap1 (synaptic Ras GTPase activating protein 1 homolog (rat)): acts upstream of or within, IDA PMID:15014045
- Ulk1 (unc-51 like kinase 1): acts upstream of or within, IDA (occurs in granule cell) PMID:15014045
- Usp8 (ubiquitin specific peptidase 8): acts upstream of or within, IPI with Cdc25c PMID:11500497 | involved in, IBA

Genes annotated directly: involved in, IEA (7):
- Ccna2 (cyclin A2)
- Cdk2 (cyclin dependent kinase 2)
- Cdkn1a (cyclin dependent kinase inhibitor 1A)
- Cdkn2a (cyclin dependent kinase inhibitor 2A)
- Grap (GRB2-related adaptor protein)
- Rb1 (RB transcriptional corepressor 1)
- Trp53 (transformation related protein 53)

Genes annotated directly: involved in, IBA (20):
- Eras (ES cell-expressed Ras)
- Ksr2 (kinase suppressor of ras 2)
- Ralb (Ras like proto-oncogene B)
- Ralgds (ral guanine nucleotide dissociation stimulator)
- Rapgef2 (Rap guanine nucleotide exchange factor (GEF) 2)
- Rapgef5 (Rap guanine nucleotide exchange factor (GEF) 5)
- Rapgef6 (Rap guanine nucleotide exchange factor (GEF) 6)
- Rasgef1b (RasGEF domain family, member 1B)
- Rasgef1c (RasGEF domain family, member 1C)
- Rasgrf1 (RAS protein-specific guanine nucleotide-releasing factor 1)
- Rasgrf2 (RAS protein-specific guanine nucleotide-releasing factor 2)
- Rasgrp1 (RAS guanyl releasing protein 1)
- Rasgrp2 (RAS, guanyl releasing protein 2)
- Rasgrp4 (RAS guanyl releasing protein 4)
- Rerg (RAS-like, estrogen-regulated, growth-inhibitor)
- Rgl1 (ral guanine nucleotide dissociation stimulator,-like 1)
- Rgl3 (ral guanine nucleotide dissociation stimulator-like 3)
- Rras (RAS oncogene related)
- Sos2 (SOS Ras/Rho guanine nucleotide exchange factor 2)
- Usp50 (ubiquitin specific peptidase 50)

Identifier: GO:0007265
Synonyms: Ras mediated signal transduction
Parent terms: is a small GTPase-mediated signal transduction
